pyruvate transmembrane transport
Gallus gallus, Gene Ontology annotations

The directed movement of pyruvate across a membrane.

Identifier: GO:1901475
Synonyms: pyruvate membrane transport
Parent terms: is a pyruvate transport; is a carboxylic acid transmembrane transport
Child terms with annotated genes: pyruvate import into mitochondria (2)
Aspect: biological process
Evidence codes: IEA electronic annotation; ISS sequence or structural similarity

Genes annotated directly (2):
- SLC16A3 (solute carrier family 16 member 3): involved in, ISS; IEA
- SLC16A7 (solute carrier family 16 member 7): involved in, IEA

Further genes annotated to more specific terms (2):
- MPC2 (mitochondrial pyruvate carrier 2)
- MPC1L (mitochondrial pyruvate carrier 1-like)
